Organism: Homo sapiens
Source: Alliance of Genome Resources disease annotations
Evidence codes: IAGP association of genotype and phenotype; IEA electronic annotation

Associated genes (1):
- DRC1 (dynein regulatory complex subunit 1): implicated via orthology, IEA based on Drc1 (Mmu) | implicated, IAGP

Disease: primary ciliary dyskinesia 21
A primary ciliary dyskinesia that is characterized by autosomal recessive inheritance with a missing Nexin link, infantile onset of chronic sinopulmonary infections, and has material basis in homozygous mutation in the DRC1 gene on chromosome 2p23.
Identifier: DOID:0110596
Synonyms: CILD21; primary ciliary dyskinesia 21 without situs inversus
Parent terms: is a primary ciliary dyskinesia
